Organism: Homo sapiens
Source: miEAA, TransmiR Transcription factors precursor

microRNAs (465):
hsa-let-7c, hsa-let-7f-2, hsa-let-7g, hsa-let-7i, hsa-mir-1-1, hsa-mir-101-1, hsa-mir-10392, hsa-mir-10394, hsa-mir-10396a, hsa-mir-10397, hsa-mir-10400, hsa-mir-106b, hsa-mir-107, hsa-mir-11401, hsa-mir-1178, hsa-mir-1180, hsa-mir-1183, hsa-mir-1184-1, hsa-mir-1199, hsa-mir-1200, hsa-mir-12114, hsa-mir-12115, hsa-mir-12119, hsa-mir-12124, hsa-mir-12127,
hsa-mir-12136, hsa-mir-1225, hsa-mir-1229, hsa-mir-1233-1, hsa-mir-1233-2, hsa-mir-1234, hsa-mir-124-1, hsa-mir-1244-1, hsa-mir-1249, hsa-mir-1255a, hsa-mir-125b-2, hsa-mir-126, hsa-mir-1262, hsa-mir-1266, hsa-mir-1273h, hsa-mir-128-1, hsa-mir-1285-1, hsa-mir-1289-1, hsa-mir-1292, hsa-mir-1296, hsa-mir-1301, hsa-mir-1302-10, hsa-mir-1302-2, hsa-mir-1306, hsa-mir-1307,
hsa-mir-133a-2, hsa-mir-140, hsa-mir-142, hsa-mir-145, hsa-mir-146a, hsa-mir-149, hsa-mir-150, hsa-mir-151a, hsa-mir-1537, hsa-mir-1539, hsa-mir-15a, hsa-mir-16-1, hsa-mir-182, hsa-mir-185, hsa-mir-1908, hsa-mir-1909, hsa-mir-191, hsa-mir-1913, hsa-mir-193a, hsa-mir-1976, hsa-mir-199a-1, hsa-mir-200a, hsa-mir-200b, hsa-mir-210, hsa-mir-2110,
hsa-mir-2116, hsa-mir-223, hsa-mir-2278, hsa-mir-23a, hsa-mir-24-2, hsa-mir-2467, hsa-mir-25, hsa-mir-26b, hsa-mir-27a, hsa-mir-28, hsa-mir-2861, hsa-mir-301a, hsa-mir-3120, hsa-mir-3127, hsa-mir-3128, hsa-mir-3130-2, hsa-mir-3134, hsa-mir-3135a, hsa-mir-3138, hsa-mir-3140, hsa-mir-3142, hsa-mir-3150a, hsa-mir-3151, hsa-mir-3153, hsa-mir-3155a,
hsa-mir-3157, hsa-mir-3158-1, hsa-mir-3159, hsa-mir-3162, hsa-mir-3163, hsa-mir-3164, hsa-mir-3170, hsa-mir-3177, hsa-mir-3178, hsa-mir-3180-1, hsa-mir-3180-2, hsa-mir-3180-3, hsa-mir-3180-4, hsa-mir-3180-5, hsa-mir-3183, hsa-mir-3190, hsa-mir-3191, hsa-mir-3198-1, hsa-mir-3198-2, hsa-mir-3202-1, hsa-mir-3202-2, hsa-mir-320e, hsa-mir-326, hsa-mir-330, hsa-mir-335,
hsa-mir-339, hsa-mir-33a, hsa-mir-342, hsa-mir-3605, hsa-mir-3609, hsa-mir-3613, hsa-mir-3614, hsa-mir-3618, hsa-mir-3648-2, hsa-mir-3649, hsa-mir-3652, hsa-mir-3654, hsa-mir-3655, hsa-mir-3658, hsa-mir-3661, hsa-mir-3668, hsa-mir-3671, hsa-mir-3677, hsa-mir-3680-1, hsa-mir-3680-2, hsa-mir-3684, hsa-mir-3690-1, hsa-mir-3690-2, hsa-mir-378a, hsa-mir-378d-2,
hsa-mir-378e, hsa-mir-378i, hsa-mir-3909, hsa-mir-3913-1, hsa-mir-3917, hsa-mir-3922, hsa-mir-3926-1, hsa-mir-3936, hsa-mir-3939, hsa-mir-3941, hsa-mir-3942, hsa-mir-3944, hsa-mir-3945, hsa-mir-3960, hsa-mir-3978, hsa-mir-425, hsa-mir-4254, hsa-mir-4289, hsa-mir-429, hsa-mir-4296, hsa-mir-4307, hsa-mir-4308, hsa-mir-4310, hsa-mir-4316, hsa-mir-4322,
hsa-mir-4323, hsa-mir-4420, hsa-mir-4424, hsa-mir-4425, hsa-mir-4434, hsa-mir-4439, hsa-mir-4442, hsa-mir-4444-1, hsa-mir-4448, hsa-mir-4453, hsa-mir-4457, hsa-mir-4469, hsa-mir-4479, hsa-mir-4480, hsa-mir-4482, hsa-mir-4485, hsa-mir-4487, hsa-mir-4489, hsa-mir-4496, hsa-mir-4498, hsa-mir-4504, hsa-mir-4505, hsa-mir-4507, hsa-mir-4514, hsa-mir-4515,
hsa-mir-4519, hsa-mir-4523, hsa-mir-4526, hsa-mir-4537, hsa-mir-4538, hsa-mir-4539, hsa-mir-454, hsa-mir-4633, hsa-mir-4639, hsa-mir-4644, hsa-mir-4648, hsa-mir-4651, hsa-mir-4654, hsa-mir-4655, hsa-mir-4657, hsa-mir-4668, hsa-mir-4672, hsa-mir-4673, hsa-mir-4677, hsa-mir-4681, hsa-mir-4683, hsa-mir-4687, hsa-mir-4688, hsa-mir-4700, hsa-mir-4706,
hsa-mir-4709, hsa-mir-4710, hsa-mir-4712, hsa-mir-4714, hsa-mir-4715, hsa-mir-4726, hsa-mir-4734, hsa-mir-4736, hsa-mir-4744, hsa-mir-4745, hsa-mir-4748, hsa-mir-4749, hsa-mir-4750, hsa-mir-4754, hsa-mir-4755, hsa-mir-4761, hsa-mir-4762, hsa-mir-4767, hsa-mir-4769, hsa-mir-4771-2, hsa-mir-4775, hsa-mir-4777, hsa-mir-4783, hsa-mir-4785, hsa-mir-4786,
hsa-mir-4787, hsa-mir-4788, hsa-mir-4797, hsa-mir-4804, hsa-mir-486-1, hsa-mir-491, hsa-mir-5001, hsa-mir-5008, hsa-mir-5010, hsa-mir-5091, hsa-mir-5093, hsa-mir-5189, hsa-mir-5190, hsa-mir-5191, hsa-mir-5192, hsa-mir-548ac, hsa-mir-548ar, hsa-mir-548as, hsa-mir-548at, hsa-mir-548b, hsa-mir-548c, hsa-mir-548d-1, hsa-mir-548e, hsa-mir-548h-2, hsa-mir-548j,
hsa-mir-548z, hsa-mir-550a-1, hsa-mir-550a-2, hsa-mir-550a-3, hsa-mir-555, hsa-mir-556, hsa-mir-558, hsa-mir-5581, hsa-mir-5582, hsa-mir-5585, hsa-mir-569, hsa-mir-5690, hsa-mir-5691, hsa-mir-5696, hsa-mir-5702, hsa-mir-5703, hsa-mir-578, hsa-mir-5787, hsa-mir-583, hsa-mir-586, hsa-mir-589, hsa-mir-591, hsa-mir-596, hsa-mir-598, hsa-mir-601,
hsa-mir-604, hsa-mir-6070, hsa-mir-6071, hsa-mir-6073, hsa-mir-6079, hsa-mir-6080, hsa-mir-6084, hsa-mir-609, hsa-mir-6090, hsa-mir-612, hsa-mir-6125, hsa-mir-613, hsa-mir-6132, hsa-mir-616, hsa-mir-6165, hsa-mir-619, hsa-mir-620, hsa-mir-621, hsa-mir-625, hsa-mir-628, hsa-mir-634, hsa-mir-636, hsa-mir-640, hsa-mir-646, hsa-mir-648,
hsa-mir-649, hsa-mir-6504, hsa-mir-6505, hsa-mir-6511a-1, hsa-mir-6511b-1, hsa-mir-6512, hsa-mir-6515, hsa-mir-6516, hsa-mir-652, hsa-mir-6529, hsa-mir-661, hsa-mir-663a, hsa-mir-664b, hsa-mir-671, hsa-mir-6716, hsa-mir-6717, hsa-mir-6726, hsa-mir-6730, hsa-mir-6731, hsa-mir-6732, hsa-mir-6734, hsa-mir-6739, hsa-mir-6740, hsa-mir-6742, hsa-mir-6743,
hsa-mir-6745, hsa-mir-6746, hsa-mir-675, hsa-mir-6751, hsa-mir-6753, hsa-mir-6762, hsa-mir-6763, hsa-mir-6764, hsa-mir-6766, hsa-mir-6767, hsa-mir-6769b, hsa-mir-6770-1, hsa-mir-6770-3, hsa-mir-6771, hsa-mir-6772, hsa-mir-6775, hsa-mir-6778, hsa-mir-6779, hsa-mir-6782, hsa-mir-6785, hsa-mir-6787, hsa-mir-6791, hsa-mir-6794, hsa-mir-6796, hsa-mir-6800,
hsa-mir-6802, hsa-mir-6803, hsa-mir-6804, hsa-mir-6806, hsa-mir-6807, hsa-mir-6810, hsa-mir-6811, hsa-mir-6815, hsa-mir-6818, hsa-mir-6819, hsa-mir-6822, hsa-mir-6823, hsa-mir-6829, hsa-mir-6831, hsa-mir-6832, hsa-mir-6835, hsa-mir-6836, hsa-mir-6843, hsa-mir-6844, hsa-mir-6846, hsa-mir-6847, hsa-mir-6848, hsa-mir-6849, hsa-mir-6850, hsa-mir-6853,
hsa-mir-6854, hsa-mir-6858, hsa-mir-6859-1, hsa-mir-6859-3, hsa-mir-6861, hsa-mir-6862-1, hsa-mir-6862-2, hsa-mir-6863, hsa-mir-6864, hsa-mir-6865, hsa-mir-6869, hsa-mir-6871, hsa-mir-6874, hsa-mir-6876, hsa-mir-6880, hsa-mir-6881, hsa-mir-6882, hsa-mir-6883, hsa-mir-6889, hsa-mir-6894, hsa-mir-6895, hsa-mir-7-1, hsa-mir-7106, hsa-mir-7109, hsa-mir-7110,
hsa-mir-7111, hsa-mir-7112, hsa-mir-7114, hsa-mir-7150, hsa-mir-7152, hsa-mir-7155, hsa-mir-760, hsa-mir-762, hsa-mir-765, hsa-mir-7703, hsa-mir-7705, hsa-mir-7706, hsa-mir-7844, hsa-mir-7850, hsa-mir-7854, hsa-mir-7856, hsa-mir-802, hsa-mir-8066, hsa-mir-8073, hsa-mir-8074, hsa-mir-8078, hsa-mir-8085, hsa-mir-8086, hsa-mir-8089, hsa-mir-922,
hsa-mir-92b, hsa-mir-93, hsa-mir-937, hsa-mir-938, hsa-mir-939, hsa-mir-940, hsa-mir-941-1, hsa-mir-941-2, hsa-mir-941-3, hsa-mir-941-4, hsa-mir-941-5, hsa-mir-943, hsa-mir-98, hsa-mir-9898, hsa-mir-99a

microRNA set: FOXO1
